# cortical granule exocytosis

Organism: Rattus norvegicus
Source: Gene Ontology annotations
Aspect: biological process
Evidence codes: ISO sequence orthology; ISS sequence or structural similarity

The process of secretion by a cell that results in the release of intracellular molecules contained within a cortical granule by fusion of the vesicle with the plasma membrane of a cell. A cortical granule is a specialized secretory vesicle that is released during egg activation that changes the surface of the egg to prevent polyspermy.

Genes annotated directly (2):
- Nlrp5 (NLR family, pyrin domain containing 5): involved in, ISO
- Myh9 (myosin, heavy chain 9): involved in, ISS; ISO

Identifier: GO:0060471
Parent terms: is a calcium-ion regulated exocytosis; part of prevention of polyspermy
